Organism: Escherichia coli K-12
Source: Gene Ontology annotations
Aspect: molecular function
Evidence codes: IBA biological aspect of ancestor; IDA direct assay; IEA electronic annotation

Genes annotated directly (1):
- wecB: enables, IDA PMID:15210128; IEA; IBA

GO term: UDP-N-acetylglucosamine 2-epimerase activity
Catalysis of the reaction: UDP-N-acetyl-D-glucosamine = UDP-N-acetyl-D-mannosamine.
Identifier: GO:0008761
Parent terms: is a racemase and epimerase activity, acting on carbohydrates and derivatives
